Organism: Mus musculus
Source: MSigDB 2026.2.Mm, GO biological process

Members (7):
Prkag3 Il10 Selenon Srl Agt Il10ra Myog

Gene list: GOBP_RESPONSE_TO_MUSCLE_ACTIVITY_INVOLVED_IN_REGULATION_OF_MUSCLE_ADAPTATION
response to muscle activity involved in regulation of muscle adaptation
Exact source: GO:0014873
